Organism: Rattus norvegicus
Source: Gene Ontology annotations
Aspect: molecular function
Evidence codes: IDA direct assay; IEA electronic annotation; ISO sequence orthology

Genes annotated directly (1):
- Ipmk (inositol polyphosphate multikinase): enables, IDA PMID:15528195; IEA; ISO

GO term: inositol-1,3,4,6-tetrakisphosphate 5-kinase activity
Catalysis of the reaction: 1D-myo-inositol 1,3,4,6-tetrakisphosphate + ATP = 1D-myo-inositol 1,3,4,5,6-pentakisphosphate + ADP + H+.
Identifier: GO:0047326
Synonyms: inositol 1,3,4,6-tetrakisphosphate 5-kinase activity
Parent terms: is a inositol tetrakisphosphate kinase activity
